# Foxp1 (forkhead box P1)

Organism: Mus musculus
Source: UniBind robust binding sites
Method: ChIP-seq peaks with a well-placed motif match, within 1000 bases of a transcription start site; from most of the collection's experiments

Genes with a site, most supported first (55):
- Phf3 (PHD finger protein 3)
- Cnnm3 (cyclin M3)
- Tpp2 (tripeptidyl peptidase II)
- Phlpp1 (PH domain and leucine rich repeat protein phosphatase 1)
- Gm20753 (predicted gene, 20753)
- Rrp15 (ribosomal RNA processing 15 homolog)
- ENSMUSG00000097784
- Dnajc12 (DnaJ heat shock protein family (Hsp40) member C12)
- Stk11 (serine/threonine kinase 11)
- Btg1 (BTG anti-proliferation factor 1)
- Rnf145 (ring finger protein 145)
- Ube2b (ubiquitin-conjugating enzyme E2B)
- Gm12204
- Dhx8 (DEAH-box helicase 8)
- Atxn7l1 (ataxin 7-like 1)
- Auh (AU RNA binding protein/enoyl-coenzyme A hydratase)
- Jmy (junction-mediating and regulatory protein)
- Pxk (PX domain containing serine/threonine kinase)
- Gm21738
- Xpo7 (exportin 7)
- Zc3h13 (zinc finger CCCH type containing 13)
- Ubald1 (UBA-like domain containing 1)
- Parp14 (poly (ADP-ribose) polymerase family, member 14)
- Zfp13 (zinc finger protein 13)
- ENSMUSG00000092512
- AA388235 (expressed sequence AA388235)
- Ltb (lymphotoxin B)
- Mir6973a (microRNA 6973a)
- Ercc3 (excision repair cross-complementing rodent repair deficiency, complementation group 3)
- Kmt5b (lysine methyltransferase 5B)
- Atg2a (autophagy related 2A)
- Pi4k2a (phosphatidylinositol 4-kinase type 2 alpha)
- Otud1 (OTU domain containing 1)
- Ect2 (epithelial cell transforming 2)
- 1700125G22Rik (RIKEN cDNA 1700125G22 gene)
- 4930577N17Rik (RIKEN cDNA 4930577N17 gene)
- Prcc (papillary renal cell carcinoma (translocation-associated))
- Chic2 (cysteine-rich hydrophobic domain 2)
- Pot1a (protection of telomeres 1A)
- 4930417O13Rik (RIKEN cDNA 4930417O13 gene)
- Akt1s1 (AKT1 substrate 1)
- Tbc1d17 (TBC1 domain family, member 17)
- Mir707 (microRNA 707)
- Plekha4 (pleckstrin homology domain containing A4)
- Ppp1r15a (protein phosphatase 1, regulatory subunit 15A)
- Trim68 (tripartite motif-containing 68)
- Gm45527
- Trim12c (tripartite motif-containing 12C)
- Junb (jun B proto-oncogene, AP-1 transcription factor subunit)
- Txnl4b (thioredoxin-like 4B)
- Dhx38 (DEAH-box helicase 38)
- Gm10722
- Gm10719
- Gm10718
- Gm10717
